Organism: Homo sapiens
Source: DisGeNET, all sources
Class: Neoplastic Process

Score below 0.1, mostly text-mined (6):
EGFR, TP53, EGF, KRAS, WEE1, SMUG1

Disease: Recurrent Lung Carcinoma Cell Type Unspecified
UMLS: C0855002
